spleen (part 6 of 6)
Mus musculus, Alliance of Genome Resources curated wild-type expression

Identifier: EMAPA:18767
Parent terms: is a hemolymphoid system gland; part of hemolymphoid system; part of immune system
Child terms with annotated genes: spleen capsule (28); spleen pulp (91); spleen smooth muscle (1); spleen trabeculum (24); spleen marginal zone (7); spleen marginal sinus (3); spleen vascular element (6)
Aspect: anatomical structure

Genes expressed here, continued:
- Bach1 (BTB and CNC homology 1, basic leucine zipper transcription factor 1): (TS28, knock-in reporter) PMID:24194600; (TS28, northern) PMID:8887638
- Zfp26: (TS28, northern) PMID:3143103
- Ntan1: (TS28, RT-PCR)
- Ubxn2a: (TS28, knock-in reporter) PMID:24194600
- Tmsb4x: (TS28, RT-PCR) PMID:19233202
- Itgb1: (TS28, RT-PCR)
- Nrn1l: (TS28, RT-PCR) PMID:18265009
- Pald1: (TS28, knock-in reporter) PMID:22354871
- H4c2: (TS27, RT-PCR) PMID:21605641; (TS28, RT-PCR) PMID:21605641
- Shox2: (TS28, northern) PMID:8855241
- Cfap20: (TS28, northern) PMID:8688464; (TS24, RNA in situ) PMID:15226823
- Lgals6: (TS28, RT-PCR) PMID:16786157
- Lrrc32: (TS28, northern) PMID:8840187; (TS28, RNA in situ) PMID:8840187
- Nepn: (TS28, RT-PCR) PMID:31861348; (TS28, RT-PCR) PMID:16990280
- Was: (TS28, RT-PCR) PMID:16723544
- Ankmy2: (TS28, western) PMID:25077969
- Eif2ak4: (TS26, RT-PCR) PMID:32324833
- Dstyk: (TS28, western) PMID:17123648; (TS28, northern) PMID:17123648
- Ccnb1ip1: (TS28, RT-PCR) PMID:17784788
- Mrpl18: (TS28, knock-in reporter) PMID:24194600
- Usp2: (TS28, western) PMID:14686789; (TS28, northern) PMID:14686789
- Nup37: (TS28, knock-in reporter) PMID:24194600
- Ets1: (TS28, northern) PMID:7689222
- Csrnp1 (cysteine-serine-rich nuclear protein 1): (TS28, northern) PMID:17726538
- Actb: (TS28, northern) PMID:12191433; (TS28, northern) PMID:11318609
- Rac2: (TS28, RT-PCR) PMID:19906871
- Cd248: (TS27, immunohistochemistry) PMID:17628549; (TS27, immunohistochemistry) PMID:16965941; 5 more
- Fkbp9: (TS28, northern) PMID:10524204
- Notch3: (TS28, western) PMID:15882997; (TS28, RT-PCR); 2 more
- Mapk1: (TS28, northern) PMID:14566055; (TS28, RT-PCR)
- Cd4: (TS28, RT-PCR); (TS28, immunohistochemistry) PMID:34037780
- Stk40: (TS26, western) PMID:27899448
- Mir31: (TS28, RT-PCR) PMID:17597072
- Crhbp: (TS28, RT-PCR) PMID:21050473
- Fhit (fragile histidine triad gene): (TS28, western) PMID:16864578
- Ehd1: (TS28, northern) PMID:10395801
- Nt5dc3: (TS28, western) PMID:15827139
- Gnptg: (TS28, RT-PCR) PMID:15716021
- Hyal2: (TS28, RT-PCR) PMID:18772348
- Ints10: (TS28, knock-in reporter) PMID:24194600
- Tspan32: (TS27, RNA in situ) PMID:10950922; (TS27, RT-PCR) PMID:10915772; 4 more
- Nxn: (TS28, knock-in reporter) PMID:24194600; (TS28, northern) PMID:9119370
- Cep250: (TS28, RT-PCR)
- Bola1: (TS28, knock-in reporter) PMID:24194600
- Minar2: (TS28, RT-PCR) PMID:35727972
- Crhr2: (TS28, RT-PCR) PMID:15514029; (TS28, RT-PCR) PMID:21050473
- Slc38a2: (TS28, RT-PCR) PMID:31570606
- Slc35a2: (TS28, northern) PMID:10578063
- Cd33: (TS28, knock-in reporter) PMID:24194600
- Adcy3 (adenylate cyclase 3): (TS28, RT-PCR)
- Rbm42: (TS28, northern) PMID:19170760
- Smad4: (TS28, northern) PMID:9420335
- Gm44934: (TS28, RT-PCR) PMID:34861058
- Pyroxd1: (TS28, western) PMID:41772734
- H2-M3: (TS28, RT-PCR) PMID:18416856
- D11Pas17: (TS28, RT-PCR) PMID:12383505
- Osmr: (TS25, RNA in situ) PMID:12049776; (TS28, RNA in situ) PMID:12049776; 1 more
- Smpd3: (TS28, RT-PCR) PMID:31202927
- Cyb5r3: (TS28, knock-in reporter) PMID:24194600
- Ccndbp1: (TS28, RT-PCR); (TS28, northern) PMID:9186056
- C2: (TS27, RT-PCR) PMID:8138038; (TS28, RT-PCR) PMID:8138038
- Actr3: (TS28, northern) PMID:18035060
- Nr2f6: (TS28, RT-PCR) PMID:18701084
- Dazap1: (TS28, northern) PMID:11604102; (TS28, western) PMID:11604102
- Mesd: (TS28, northern) PMID:11247670
- Psd4: (TS28, RT-PCR) PMID:16707115
- C3: (TS27, RT-PCR) PMID:8138038; (TS28, RT-PCR) PMID:8138038; 1 more
- Psmb10: (TS28, RT-PCR) PMID:15537664
- Wnt4: (TS28, RT-PCR) PMID:18800919; (TS28, RT-PCR) PMID:21574244
- Cul1: (TS28, western) PMID:10531039
- Setd6: (TS28, knock-in reporter) PMID:24194600
- Zfpm2: (TS28, RT-PCR) PMID:17445768
- S100a4: (TS28, northern) PMID:7615639
- Abca3: (TS28, knock-in reporter) PMID:24194600; (TS28, RT-PCR) PMID:16982851; 1 more
- Trarg1: (TS28, RT-PCR) PMID:17689857
- Kctd15: (TS28, knock-in reporter) PMID:24194600
- Fstl1: (TS28, RT-PCR) PMID:20861081
- Lpp: (TS28, RT-PCR) PMID:19111675; (TS28, knock-in reporter) PMID:24194600
- Gnb1: (TS28, RT-PCR)
- Cadps2 (Ca2+-dependent activator protein for secretion 2): (TS28, RT-PCR) PMID:17428348; (TS28, RT-PCR) PMID:14715936
- Coro1c: (TS28, northern) PMID:9778037
- Rras: (TS28, RT-PCR)
- Pstpip1: (TS28, northern) PMID:9265651; (TS28, northern) PMID:10460589
- Kpna6: (TS28, western) PMID:21479251
- Bcl6: (TS28, RT-PCR); (TS28, RNA in situ) PMID:9642131; 2 more
- Ccr5: (TS28, RT-PCR)
- Lef1: (TS28, knock-in reporter) PMID:24194600
- Cyp51: (TS28, RT-PCR) PMID:12745259
- Gdap2 (ganglioside-induced differentiation-associated-protein 2): (TS28, northern) PMID:10217254
- Inpp5d: (TS28, RNase protection) PMID:11567986
- Eef1akmt2: (TS28, knock-in reporter) PMID:24194600
- Tubb2b: (TS28, RT-PCR) PMID:26105993; (TS28, RT-PCR) PMID:20466094
- Ackr5: (TS28, knock-in reporter) PMID:24194600; (TS28, northern) PMID:9808778
- Casp12: (TS28, knock-in reporter); (TS28, RT-PCR)
- Slc15a3: (TS28, knock-in reporter) PMID:24194600
- Pfdn6: (TS28, RT-PCR) PMID:15112104; (TS28, knock-in reporter) PMID:24194600
- Atp6v1b2: (TS28, RT-PCR) PMID:17971301
- Stat3: (TS28, RT-PCR)
- Dact1: (TS28, northern) PMID:16881060; (TS28, RT-PCR) PMID:24681206
- Atp6v1b1: (TS28, RT-PCR) PMID:17971301
- Fgd5: (TS28, RT-PCR) PMID:22328776
- Ptpn4: (TS28, RT-PCR) PMID:19107198
- Epha2: (TS28, northern) PMID:8183555
- Rngtt (RNA guanylyltransferase and 5'-phosphatase): (TS28, northern) PMID:9371772
- Kdm5b: (TS28, RT-PCR) PMID:17302988
- Zfp106: (TS28, northern) PMID:27418600; (TS28, northern) PMID:9507006; 1 more
- Arl5c: (TS28, knock-in reporter) PMID:24194600
- Nusap1: (TS28, northern) PMID:20807801; (TS28, RT-PCR) PMID:20807801
- Barx2: (TS28, northern) PMID:9122247
- Gimap8: (TS28, knock-in reporter) PMID:24194600
- B4galnt1: (TS28, northern) PMID:7558008
- Slbp: (TS28, RT-PCR) PMID:26159997
- Smap2: (TS28, RT-PCR) PMID:21574244
- Crb1: (TS28, RT-PCR) PMID:14684155
- Gpr83: (TS28, RT-PCR)
- Ppp2r5c: (TS28, northern) PMID:15095873
- Ilk: (TS28, RT-PCR); (TS28, knock-in reporter) PMID:24194600
- Cnbp: (TS28, knock-in reporter) PMID:24194600; (TS28, RT-PCR); 1 more
- Kank3 (KN motif and ankyrin repeat domains 3): (TS28, RT-PCR) PMID:15112104
- Mboat7: (TS28, knock-in reporter) PMID:24194600
- Kif3b: (TS28, northern) PMID:7559760; (TS28, western) PMID:7559760
- Tubb3: (TS28, RT-PCR) PMID:20466094
- Mkrn1: (TS28, northern) PMID:10843807
- Vav1: (TS28, northern) PMID:8710375
- Abcg4: (TS28, RT-PCR) PMID:12137944
- Dcaf8 (DDB1 and CUL4 associated factor 8): (TS28, western) PMID:28178526
- Rmc1: (TS28, northern) PMID:9211850
- Pcdhg: (TS25, RT-PCR) PMID:19956686
- Caskin2: (TS28, knock-in reporter) PMID:24194600
- Sirt1: (TS28, RT-PCR) PMID:14706864
- Ptpro: (TS28, northern) PMID:7592997; (TS28, RT-PCR)
- Upf2: (TS28, western) PMID:27149259
- Prg2: (TS28, RT-PCR) PMID:10770291
- Zbed4: (TS28, knock-in reporter) PMID:24194600; (TS28, northern) PMID:21850176
- Ptdss1: (TS28, northern) PMID:12361952
- Dnaaf5: (TS28, RT-PCR) PMID:31107948
- Ywhah: (TS28, RT-PCR)
- Mir9-3: (TS28, RT-PCR) PMID:17597072
- Ddb1: (TS28, western) PMID:28178526
- Spata24: (TS27, western) PMID:19515240; (TS28, northern) PMID:19515240
- Grm3: (TS28, RT-PCR)
- Cnot6l: (TS28, western) PMID:21741365
- Tigar: (TS28, RT-PCR) PMID:24013501
- Atp5f1b: (TS28, western) PMID:23889209
- Nr4a3 (nuclear receptor subfamily 4, group A, member 3): (TS28, RT-PCR) PMID:10701778; (TS28, northern) PMID:10701778
- Meltf: (TS28, RT-PCR) PMID:15716025
- Runx2: (TS28, northern) PMID:20025746
- Ddx54: (TS28, knock-in reporter) PMID:24194600
- Ccn2: (TS24, immunohistochemistry) PMID:18481203
- Rplp0: (TS28, northern) PMID:18391541
- P3h3: (TS28, RT-PCR) PMID:19652424
- Sox2: (TS28, RT-PCR); (TS28, RT-PCR) PMID:19767420
- Gnao1: (TS28, western) PMID:10480904
- Chaserr: (TS28, RT-PCR) PMID:31704914
- Panx1: (TS28, RT-PCR) PMID:31202927
- Rab40c: (TS28, knock-in reporter) PMID:24194600
- Smarcad1: (TS26, RNA in situ) PMID:1489724
- Ccl5: (TS28, northern) PMID:11801530
- Lhfpl6: (TS28, RT-PCR) PMID:26964900
- Fbxl8: (TS28, RT-PCR) PMID:15537664
- S100b: (TS28, western) PMID:24239551
- Pdgfa: (TS28, RT-PCR); (TS25, knock-in reporter) PMID:25166724; 1 more
- Crip2: (TS28, RT-PCR) PMID:11740862
- Adcyap1r1: (TS28, knock-in reporter) PMID:24194600
- Alyref: (TS28, northern) PMID:9119228
- Faap20: (TS28, knock-in reporter) PMID:25917546; (TS28, western) PMID:25917546
- Foxo3: (TS28, northern) PMID:10880363; (TS28, knock-in reporter) PMID:24194600
- Suv39h1: (TS28, northern) PMID:11094092
- Tmed10: (TS28, knock-in reporter) PMID:24194600
- Zmym3: (TS28, northern) PMID:10662551
- Zfp414: (TS28, RT-PCR) PMID:15112104
- Jph1: (TS28, northern) PMID:10949023
- Fen1: (TS28, RT-PCR) PMID:15967598
- Sobp: (TS28, RT-PCR) PMID:18579736
- Snap47: (TS28, western) PMID:16621800; (TS28, northern) PMID:16621800
- Pcdhb6: (TS25, RT-PCR) PMID:19956686
- Rad21: (TS28, RT-PCR)
- Mir106b: (TS28, RT-PCR) PMID:17597072
- Pdgfrb: (TS28, knock-in reporter) PMID:24194600
- Rgl3: (TS28, northern) PMID:10869344
- Tal1: (TS28, immunohistochemistry) PMID:8118024; (TS27, immunohistochemistry) PMID:8118024; 1 more
- Polh: (TS28, northern) PMID:10871396
- Foxj2: (TS28, northern) PMID:11025217
- Hsh2d: (TS28, northern) PMID:12960172
- Pim3: (TS28, RT-PCR) PMID:15199164; (TS28, northern) PMID:15199164
- Ghitm: (TS28, northern) PMID:16412389
- Mtf1: (TS28, knock-in reporter) PMID:24194600
- Creb3l1: (TS28, northern) PMID:10350641; (TS27, northern) PMID:10350641
- Nos1: (TS28, RT-PCR)
- Fyn: (TS28, northern) PMID:8570184
- Mc2r (melanocortin 2 receptor): (TS28, RT-PCR) PMID:21050473
- Ypel1: (TS28, knock-in reporter) PMID:24194600
- Med11: (TS28, knock-in reporter) PMID:24194600
- Igfbp6: (TS28, northern) PMID:7529732
- Ccna2: (TS28, RT-PCR)
- Ptcd3: (TS28, knock-in reporter) PMID:24194600
- Gpr139 (G protein-coupled receptor 139): (TS28, RT-PCR) PMID:16378626
- Hus1: (TS28, northern) PMID:10395797
- Use1: (TS28, RT-PCR) PMID:16939003
- Tnfrsf1b: (TS27, RT-PCR) PMID:8138038; (TS28, RT-PCR) PMID:8138038
- Ppara: (TS28, RT-PCR) PMID:22154759; (TS27, RT-PCR) PMID:22154759; 2 more
- Arf4: (TS28, knock-in reporter) PMID:24194600
- Cdkn2b: (TS28, northern) PMID:10498883; (TS28, western) PMID:9244355; 1 more
- Srgap1 (SLIT-ROBO Rho GTPase activating protein 1): (TS28, northern) PMID:11672528
- Ywhaz: (TS28, RT-PCR)
- Mad2l2: (TS28, western) PMID:23463509; (TS28, RT-PCR) PMID:24356953
- Npsr1: (TS28, knock-in reporter) PMID:24194600
- Tmem50b: (TS28, RT-PCR) PMID:18541381
- Tnfrsf26: (TS28, northern) PMID:12466268
- Fcgr3: (TS28, RT-PCR) PMID:7664793
- Zzef1: (TS28, knock-in reporter) PMID:24194600
- Hspb1: (TS28, RT-PCR); (TS28, knock-in reporter) PMID:24194600
- Pcbp2: (TS28, RNA in situ) PMID:12951055
- Alas2: (TS28, RT-PCR)
- Rtn3: (TS28, RNase protection) PMID:11990451; (TS28, western) PMID:11990451; 1 more
- Pnoc: (TS28, RT-PCR)
- Gpr75: (TS28, RT-PCR) PMID:17001303
- Slc25a4: (TS28, northern) PMID:9207786
- Fam181b (family with sequence similarity 181, member B): (TS28, RT-PCR) PMID:26407640
- Epb42: (TS28, northern) PMID:9427728
- Zfyve9: (TS28, western) PMID:25170969
- Ano6: (TS28, RT-PCR) PMID:22936354
- Setd5: (TS28, RT-PCR) PMID:24562769
- Cask: (TS28, northern) PMID:9787075; (TS28, RT-PCR) PMID:9787075
- Ncoa7: (TS28, RT-PCR) PMID:26668325
- Pparg: (TS25, RT-PCR) PMID:22154759; (TS27, RT-PCR) PMID:22154759; 3 more
- Gipc1: (TS28, northern) PMID:15527962
- Sh3glb1: (TS28, RT-PCR) PMID:23055939
- Akap10: (TS28, northern) PMID:9326583
- Cyp11a1: (TS28, RT-PCR) PMID:10029587; (TS27, RT-PCR) PMID:10029587
- Thsd1: (TS28, northern) PMID:16455951; (TS28, RT-PCR) PMID:16455951; 1 more
- Lamb1: (TS28, immunohistochemistry) PMID:7898049
- Igfbp2: (TS28, northern) PMID:7529732
- Uncx (UNC homeobox): (TS28, northern) PMID:8855241
- Gpc3 (glypican 3): (TS28, northern) PMID:7657705
- 2810429I04Rik: (TS27, RT-PCR) PMID:30553885
- Arl15: (TS28, western) PMID:37773757
- Fgd3: (TS28, northern) PMID:10721717
- Adamtsl5: (TS28, RT-PCR) PMID:23010571; (TS28, western) PMID:23010571
- B4galt5: (TS28, northern) PMID:11145975
- Vps52: (TS28, RT-PCR) PMID:15112104
- C1qtnf9: (TS28, RT-PCR) PMID:18787108
- Atm: (TS28, western) PMID:8969240
- Acap1: (TS28, RT-PCR) PMID:27330119; (TS28, knock-in reporter) PMID:24194600
- Prf1: (TS28, knock-in reporter) PMID:24194600
- Dnase1l2: (TS28, knock-in reporter) PMID:24194600
- Etv1: (TS28, northern) PMID:1340465
- Ppp1r35: (TS28, knock-in reporter) PMID:24194600
- Aicda: (TS28, RT-PCR) PMID:15448152
- Rhobtb2: (TS28, northern) PMID:12426103
- 1700003F12Rik: (TS28, knock-in reporter) PMID:24194600
- Kcnf1: (TS28, RT-PCR) PMID:31202927
- Tppp (tubulin polymerization promoting protein): (TS28, knock-in reporter) PMID:24194600
- Runx3 (runt related transcription factor 3): (TS28, knock-in reporter) PMID:24194600; (TS28, nuclease S1) PMID:11483356
- Pla2g4a: (TS28, northern) PMID:11313018
- Rexo4: (TS28, knock-in reporter) PMID:24194600
- Macir: (TS28, knock-in reporter) PMID:24194600
- Ceacam2: (TS28, RT-PCR) PMID:11284729
- Zfp81: (TS28, RT-PCR) PMID:15112104
- Smarca4: (TS28, northern) PMID:7904967; (TS28, western) PMID:9843504
- Rtl1: (TS28, RT-PCR) PMID:15716091
- Slc25a37: (TS28, northern) PMID:16511496
- Aplp1: (TS28, northern) PMID:7539437
- Fgd1: (TS28, RT-PCR)
- Fas: (TS28, RT-PCR)
- Mpg: (TS28, RT-PCR) PMID:11062720; (TS28, northern) PMID:11062720; 1 more
- D11Pas33: (TS28, RT-PCR) PMID:12383505
- Prdx6: (TS28, northern) PMID:10395907
- Sox11: (TS24, RNA in situ) PMID:18403418
- Cblc: (TS28, northern) PMID:11162497
- Gli3: (TS28, northern) PMID:1289066
- Aifm1: (TS28, western) PMID:26004228; (TS28, RT-PCR) PMID:26004228
- Oip5os1: (TS28, RT-PCR) PMID:29887379
- Kntc1: (TS28, knock-in reporter) PMID:24194600
- Tle6: (TS28, northern) PMID:11486032
- Atxn3: (TS28, western) PMID:15233999
- Rxrb (retinoid X receptor beta): (TS28, RT-PCR) PMID:15112104
- Hnf1a: (TS24, RNA in situ) PMID:1685988
- Jdp2: (TS28, northern) PMID:11231009
- Cd68: (TS28, immunohistochemistry) PMID:15950722
- Ghr: (TS28, RT-PCR); (TS28, knock-in reporter) PMID:24194600
- Apom (apolipoprotein M): (TS28, RT-PCR) PMID:15102887
- Fbxo25: (TS28, northern) PMID:16278047
- Cacna1c: (TS28, RT-PCR); (TS28, knock-in reporter)
- Drosha: (TS28, northern) PMID:12191433; (TS28, RT-PCR) PMID:12191433; 1 more
- Heg1: (TS28, knock-in reporter) PMID:24194600
- Sox18: (TS28, knock-in reporter) PMID:24194600
- Timp2: (TS28, northern) PMID:11052264; (TS28, northern) PMID:9285822; 2 more
- Zfp14: (TS28, knock-in reporter) PMID:24194600
- Pitrm1: (TS28, RT-PCR) PMID:19877269
- Atg3 (autophagy related 3): (TS28, knock-in reporter) PMID:24194600
- Pkn2: (TS28, northern) PMID:8910519
- Tmem248: (TS28, knock-in reporter) PMID:24194600
- Gngt1: (TS28, RT-PCR) PMID:8858601
- Sdsl: (TS28, RT-PCR) PMID:15757516
- Dppa5a: (TS28, northern) PMID:12787504
- Ireb2: (TS28, RT-PCR) PMID:23135277
- Sulf2: (TS28, RT-PCR) PMID:17593974
- Hdac9: (TS28, northern) PMID:11390982; (TS28, RT-PCR) PMID:31202927
- Parp16: (TS28, knock-in reporter) PMID:24194600
- Gaa: (TS28, RNA in situ) PMID:10233847; (TS28, northern) PMID:10233847
- Pfkm: (TS28, northern) PMID:15020257
- Igf2bp1: (TS28, western) PMID:21576258
- Rtn1: (TS28, immunohistochemistry) PMID:33542915
- Pip5k1c: (TS28, knock-in reporter) PMID:24194600
- Psmc1 (protease (prosome, macropain) 26S subunit, ATPase 1): (TS28, RT-PCR)
- Dock1: (TS28, northern) PMID:18820033
- H4c11: (TS28, RT-PCR) PMID:21605641; (TS27, RT-PCR) PMID:21605641
- Cd320 (CD320 antigen): (TS28, RT-PCR) PMID:23430977; (TS28, RT-PCR) PMID:15112104
- Spink8: (TS28, RT-PCR) PMID:19164599
- Tie1: (TS28, northern) PMID:8395828
- Clec10a: (TS28, RT-PCR) PMID:12016228
- Sqle: (TS28, RT-PCR)
- Nr5a2: (TS28, RT-PCR) PMID:16500646
- Cnot9: (TS28, western) PMID:21741365
- Zfp13: (TS28, northern) PMID:2452975
- Dchs1: (TS28, RT-PCR) PMID:16059920
- Tfpi2: (TS28, northern) PMID:8945635
- Chil3: (TS28, western) PMID:12101265; (TS24, northern) PMID:12101265; 10 more
- Vti1a: (TS28, knock-in reporter) PMID:24194600
- Nfatc3 (nuclear factor of activated T cells, cytoplasmic, calcineurin dependent 3): (TS28, RT-PCR) PMID:15537664
- Egfl7: (TS28, RT-PCR) PMID:15162510
- Smarcb1: (TS28, western) PMID:9843504
- Fubp1: (TS24, western) PMID:9739993
- Taf15: (TS28, western) PMID:11422378
- Hsd17b4: (TS28, northern) PMID:9224647
- Nmral1: (TS28, knock-in reporter) PMID:24194600
- Zfp281: (TS28, western) PMID:31455666; (TS28, RT-PCR) PMID:31455666
- Zfp36l2: (TS28, northern) PMID:19633199
- Apc: (TS28, RT-PCR)
- D11Pas23: (TS28, RT-PCR) PMID:12383505
- Lasp1: (TS28, northern) PMID:9511759
- Atrip (ATR interacting protein): (TS28, knock-in reporter) PMID:24194600
- Suz12: (TS24, RNA in situ) PMID:15226823; (TS28, western) PMID:41168462
- Mapk3 (mitogen-activated protein kinase 3): (TS28, northern) PMID:14566055; (TS28, RT-PCR)
- Jag1 (jagged 1): (TS28, northern) PMID:10551863
- Kdm5c: (TS27, RT-PCR) PMID:8872478; (TS28, RT-PCR) PMID:8872478
- Tpcn2: (TS28, RT-PCR) PMID:19557428; (TS28, northern) PMID:19557428
- Plk4: (TS28, RT-PCR)
- Cdkn1a: (TS28, knock-in reporter) PMID:24194600; (TS28, western) PMID:24013501; 4 more
- Egln3: (TS28, RT-PCR) PMID:31202927
- Rbbp4: (TS28, RNase protection) PMID:7503932
- Mef2d: (TS28, RT-PCR) PMID:23055939
- Pcdhga6: (TS25, RT-PCR) PMID:19956686
- Banp (BTG3 associated nuclear protein): (TS28, northern) PMID:10940556
- Slc2a2: (TS28, knock-in reporter) PMID:24194600
- F13a1: (TS28, knock-in reporter) PMID:24194600
- Bcl2: (TS28, western) PMID:8402909; (TS28, western) PMID:17955375; 3 more
- Sipa1: (TS28, northern) PMID:7799964
- Lima1: (TS28, knock-in reporter) PMID:24194600; (TS28, western) PMID:11179679; 1 more
- Zbtb16: (TS28, northern) PMID:8541544
- Meis1: (TS28, northern) PMID:8950991
- Kremen1: (TS28, RT-PCR) PMID:12421700; (TS28, northern) PMID:11267660
- Tha1: (TS28, RT-PCR) PMID:15757516
- Tgif2: (TS26, RT-PCR) PMID:15749073; (TS27, RT-PCR) PMID:15749073; 1 more
- Lyar: (TS28, northern) PMID:8491376
- Vangl2: (TS28, northern) PMID:11431695
- Nphp1: (TS28, RT-PCR) PMID:10739664
- BE135129: (TS28, RT-PCR) PMID:15112104
- Atn1 (atrophin 1): (TS28, northern) PMID:9070948
- Sparc: (TS28, northern) PMID:3384223
- Paxx: (TS28, western) PMID:29077092
- Numbl: (TS28, northern) PMID:9169836
- Cebpz: (TS28, RT-PCR); (TS28, RT-PCR) PMID:8604343
- Dop1a: (TS28, RT-PCR) PMID:23055939
- Pnkp: (TS28, western) PMID:26290337
- Scarb1 (scavenger receptor class B, member 1): (TS28, knock-in reporter) PMID:24194600
- Ecscr: (TS28, RT-PCR) PMID:19416853; (TS28, immunohistochemistry) PMID:19416853; 1 more
- Sema3e: (TS28, RT-PCR) PMID:25839327
- Neil3: (TS28, RT-PCR) PMID:19170771
- Xrcc1: (TS28, RT-PCR)
- Tpr: (TS28, knock-in reporter) PMID:24194600
- Retnlb: (TS28, northern) PMID:11209052
- 1700021F13Rik: (TS25, RT-PCR) PMID:36318802
- Try4: (TS28, knock-in reporter) PMID:24194600
- Nelfa: (TS28, northern) PMID:10409432
- Spata2: (TS28, RT-PCR) PMID:36640323
- Tmem119 (transmembrane protein 119): (TS28, northern) PMID:20025746
- Csf2: (TS25, RT-PCR) PMID:25263125
- Col15a1: (TS28, northern) PMID:9339358
- Edn3 (endothelin 3): (TS28, RT-PCR) PMID:10194519
- Mbnl3: (TS28, northern) PMID:12915312
- B4galt3: (TS28, northern) PMID:11145975
- Osbpl1a: (TS28, RT-PCR) PMID:12215260
- Nrcam: (TS28, RT-PCR) PMID:23055939
- Zhx3: (TS28, knock-in reporter) PMID:24194600
- Maged1: (TS27, RT-PCR) PMID:12204258; (TS28, RT-PCR) PMID:12204258; 2 more
- Smurf1: (TS28, knock-in reporter) PMID:24194600
- Lpcat1: (TS28, northern) PMID:16864775
- Esyt2: (TS28, RT-PCR) PMID:25486202; (TS28, RT-PCR) PMID:27399837
- Pld1: (TS28, northern) PMID:9307024
- Ace (angiotensin I converting enzyme): (TS28, RT-PCR)
- Cdk6: (TS28, knock-in reporter) PMID:24194600
- Bace2 (beta-site APP-cleaving enzyme 2): (TS28, RNA in situ) PMID:11032903
- Hif1an: (TS28, western) PMID:20399150
- Mir194-2: (TS28, RT-PCR) PMID:17597072
- Dkk3: (TS28, RT-PCR) PMID:10495270
- Klk8: (TS28, northern) PMID:9487112; (TS24, northern) PMID:9487112
- Gpr6 (G protein-coupled receptor 6): (TS28, northern) PMID:14592418; (TS28, RT-PCR)
- Dvl2: (TS28, RNase protection) PMID:8887313; (TS28, RT-PCR)
- Chd4 (chromodomain helicase DNA binding protein 4): (TS28, knock-in reporter) PMID:24194600
- Runx1: (TS28, nuclease S1) PMID:11483356; (TS28, northern) PMID:10903914; 1 more
- Pot1a: (TS28, RT-PCR) PMID:16839877; (TS28, RT-PCR) PMID:16839876
- Meak7: (TS28, RT-PCR) PMID:26668325
- Timp3: (TS28, knock-in reporter) PMID:24194600; (TS28, RT-PCR) PMID:11988080; 1 more
- Ap1g1: (TS28, knock-in reporter) PMID:24194600
- Gnpda1: (TS28, northern) PMID:10964516
- Slc9d1: (TS28, knock-in reporter) PMID:24194600
- Prss34: (TS28, RT-PCR) PMID:14583634
- Cyp21a1 (cytochrome P450, family 21, subfamily a, polypeptide 1): (TS28, RT-PCR) PMID:12745259
- Cdk9 (cyclin dependent kinase 9): (TS28, northern) PMID:9766517; (TS28, western) PMID:19364821; 2 more
- Mmp16: (TS28, RT-PCR)
- Ptms: (TS28, knock-in reporter) PMID:24194600
- Nub1 (negative regulator of ubiquitin-like proteins 1): (TS28, knock-in reporter) PMID:24194600
- Igf2r: (TS28, RT-PCR)
- Snx18: (TS28, knock-in reporter) PMID:24194600
- Rab6b: (TS28, western) PMID:20360680
- Rhobtb3: (TS28, northern) PMID:12426103
- Atp5mk (ATP synthase membrane subunit k): (TS28, knock-in reporter) PMID:24194600
- Tead2: (TS28, northern) PMID:11024178; (TS28, northern) PMID:9502435; 1 more
- Foxp2 (forkhead box P2): (TS28, northern) PMID:11358962
- Actg1: (TS28, knock-in reporter) PMID:24194600
- Smn1 (survival motor neuron 1): (TS28, RT-PCR) PMID:9434164; (TS28, northern) PMID:9434164; 2 more
- Rasa1: (TS28, knock-in reporter) PMID:24194600
- Panx3: (TS28, RT-PCR) PMID:31202927
- Washc1: (TS28, northern) PMID:11701968; (TS28, western) PMID:23974797
- Ms4a1: (TS28, RT-PCR)
- Ppox: (TS28, RT-PCR)
- Sfn: (TS28, RT-PCR) PMID:21574244
- Pno1: (TS28, RNA in situ) PMID:23029399; (TS28, RT-PCR) PMID:23029399
- Tdrp (testis development related protein): (TS28, knock-in reporter) PMID:24194600
- Phpt1: (TS28, knock-in reporter) PMID:24194600
- Gm773: (TS28, RT-PCR) PMID:34326397
- Mllt6: (TS28, RT-PCR) PMID:21170927
- Cops5: (TS28, western) PMID:15183309
- Optn: (TS28, northern) PMID:15607428
- Arhgap39: (TS28, western) PMID:28368047
- Limk1 (LIM domain kinase 1): (TS28, RT-PCR)
- Krt42: (TS28, northern) PMID:12787504
- Lgals9: (TS28, RT-PCR) PMID:9038233; (TS28, northern) PMID:9153289; 1 more
- Pitx3: (TS28, knock-in reporter) PMID:24194600
- Traf3: (TS28, northern) PMID:8660894
- Bcl10: (TS28, northern) PMID:10187815
- Elavl1: (TS28, northern) PMID:9763509; (TS28, western) PMID:11103939; 1 more
- Stx19: (TS28, western) PMID:16420529
- Samd9l: (TS28, knock-in reporter) PMID:21412262; (TS28, knock-in reporter) PMID:24194600; 1 more
- Slc2a8: (TS28, northern) PMID:10860996
- Ftsj3: (TS28, RT-PCR) PMID:8842733
- Zfp24: (TS28, northern) PMID:10542327
- Zap70: (TS28, northern) PMID:7553892
- Cnot3: (TS28, western) PMID:21741365; (TS28, western) PMID:30733279
- Ncald: (TS28, knock-in reporter) PMID:24194600
- Gsdmd: (TS28, northern) PMID:17350798
- Chchd4: (TS28, western) PMID:26004228; (TS28, RT-PCR) PMID:26004228
- Akap17b: (TS28, RT-PCR) PMID:17302988
- Ndrg2: (TS28, immunohistochemistry) PMID:16520977; (TS28, western) PMID:16520977
- Hic1: (TS28, RT-PCR) PMID:21309068
- Kifc1: (TS28, RT-PCR) PMID:15112104; (TS28, RT-PCR) PMID:10775188; 1 more
- Dpp8: (TS28, western) PMID:19581630
- Rybp: (TS28, northern) PMID:26110923
- Arih2: (TS28, knock-in reporter) PMID:24194600
- Zfp354a: (TS28, RT-PCR)
- Foxc1: (TS28, northern) PMID:8798505; (TS27, northern) PMID:8798505; 2 more
- Esrrg: (TS28, RT-PCR)
- H19: (TS28, RT-PCR) PMID:24532688
- Cd2ap: (TS28, immunohistochemistry) PMID:18177421; (TS28, northern) PMID:9741631; 2 more
- Acly: (TS28, northern) PMID:14662765
- Amigo1 (adhesion molecule with Ig like domain 1): (TS28, RT-PCR) PMID:12629050; (TS28, knock-in reporter) PMID:24194600
- Glis1 (GLIS family zinc finger 1): (TS28, RT-PCR) PMID:21654807
- Pik3r2: (TS28, northern) PMID:7542745
- Tent4a: (TS28, knock-in reporter) PMID:24194600
- Braf (B-Raf proto-oncogene, serine/threonine kinase): (TS24, northern) PMID:1690378; (TS28, northern) PMID:1690378; 1 more
- Mylk: (TS28, northern) PMID:11121372
- Ccdc89: (TS28, RNase protection) PMID:14648848
- Mki67: (TS28, northern) PMID:9196061
- Adrb1: (TS28, RT-PCR)
- Ednra: (TS28, RT-PCR) PMID:10194519
- H3c6: (TS28, RT-PCR) PMID:26159997
- Zkscan17: (TS28, northern) PMID:15169884
- Zfp1 (zinc finger protein 1): (TS28, northern) PMID:2574853
- Hsf1: (TS28, knock-in reporter) PMID:24194600
- D11Pas48: (TS28, RT-PCR) PMID:12383505
- Cacnb3: (TS28, RT-PCR)
- Fxyd5: (TS28, northern) PMID:9032278
- Bmpr1a: (TS28, northern) PMID:7750489
- Gatad1: (TS28, northern) PMID:12062807
- Zbtb46: (TS28, knock-in reporter) PMID:24194600
- Lpar2: (TS28, northern) PMID:11313151
- Phyhip: (TS27, northern) PMID:10686344; (TS26, northern) PMID:10686344; 1 more
- Ccr9: (TS28, RT-PCR) PMID:14512296; (TS28, northern) PMID:10229797
- Tmem258: (TS28, RT-PCR) PMID:15967598
- Alad: (TS28, nuclease S1) PMID:8692689
- Nfx1: (TS28, RT-PCR) PMID:12047746
- Cited4 (Cbp/p300-interacting transactivator, with Glu/Asp-rich carboxy-terminal domain, 4): (TS28, northern) PMID:12504852; (TS28, knock-in reporter) PMID:24194600
- Prelid1: (TS28, northern) PMID:22666421
- Ccnyl1: (TS28, western) PMID:27203244; (TS28, RT-PCR) PMID:27203244
- Tkt: (TS28, RT-PCR); (TS28, northern) PMID:8969223
- Wfikkn2: (TS28, RT-PCR) PMID:12595574
- Sel1l: (TS28, northern) PMID:9858735
- Wnt10a: (TS28, northern) PMID:8875992
- D11Pas77: (TS28, RT-PCR) PMID:12383505
- Dkc1 (dyskeratosis congenita 1, dyskerin): (TS28, northern) PMID:10903840
- Ptpn11: (TS28, RT-PCR)
- Xist: (TS28, RNase protection) PMID:7557385
- Serpina4-ps1: (TS26, northern) PMID:9611252
- Arrb2: (TS28, knock-in reporter) PMID:24194600
- Prdm14: (TS28, RT-PCR) PMID:19043588
- Pla2g2c: (TS28, RT-PCR)
- Sipa1l1: (TS28, knock-in reporter) PMID:24194600
- Srf: (TS28, northern) PMID:9218459
- Ercc1: (TS28, western) PMID:20407824; (TS28, northern) PMID:20407824
- Ffar3: (TS28, RT-PCR) PMID:21518883
- Oprd1: (TS28, RT-PCR)
- Abca7: (TS28, knock-in reporter) PMID:24194600; (TS28, northern) PMID:11435699
- Matk: (TS28, RNase protection) PMID:8197166
- Rrp8: (TS28, knock-in reporter) PMID:24194600
- Mib2: (TS28, northern) PMID:15824097; (TS28, northern) PMID:17987667
- Ptpru (protein tyrosine phosphatase receptor type U): (TS28, northern) PMID:9272866
- Tex2: (TS28, knock-in reporter) PMID:24194600
- Igfbp3: (TS28, northern) PMID:7529732
- H2-T10: (TS28, RT-PCR) PMID:18416856
- Nrip1: (TS28, northern) PMID:9774688
- Adck2: (TS28, knock-in reporter) PMID:24194600
- Ptprv: (TS28, northern) PMID:15042706; (TS28, RNase protection) PMID:8951793
- Rtl5: (TS28, RT-PCR) PMID:15716091
- Wasf2: (TS28, RT-PCR) PMID:12856283
- Pias4: (TS28, RT-PCR) PMID:10854042
- Prpf8 (pre-mRNA processing factor 8): (TS28, RT-PCR) PMID:21283520; (TS28, northern) PMID:11275560
- Slitrk5: (TS28, northern) PMID:14550773
- Gigyf1: (TS28, northern) PMID:12771153
- Supv3l1: (TS28, western) PMID:19937380; (TS28, knock-in reporter) PMID:19937380
- Tcf19: (TS28, RT-PCR) PMID:23860123
- Khdc3: (TS28, northern) PMID:12787504
- Cbx3: (TS28, northern)
- Hipk2: (TS28, northern) PMID:11078605; (TS28, RT-PCR) PMID:11798164
- Tgm3: (TS28, knock-in reporter) PMID:24194600; (TS28, RT-PCR) PMID:15740639
- Mir194-1: (TS28, RT-PCR) PMID:17597072
- Redic1: (TS28, RT-PCR) PMID:37612290
- Dusp26: (TS24, RNA in situ) PMID:15226823
- Cr2: (TS28, RT-PCR) PMID:8138038; (TS27, RT-PCR) PMID:8138038
- Kctd12: (TS28, northern) PMID:15357420
- Aff4: (TS28, northern) PMID:16024815
- Gdnf: (TS28, RT-PCR) PMID:12884298; (TS28, RT-PCR)
- Klf9: (TS28, knock-in reporter) PMID:24194600
- Nmb: (TS28, knock-in reporter) PMID:24194600
- Slc7a6os: (TS28, RT-PCR) PMID:15537664
- Fasl (Fas ligand): (TS28, RT-PCR)
- Tsc2: (TS28, northern) PMID:8777431; (TS26, northern) PMID:8777431; 1 more
- B3gnt2: (TS28, RT-PCR); (TS28, northern) PMID:11210191
- Ess2: (TS28, RT-PCR) PMID:14614146; (TS28, northern) PMID:9499415
- Rps18 (ribosomal protein S18): (TS28, RT-PCR) PMID:15112104
- Hmgn5: (TS28, northern) PMID:10692437
- Agtrap: (TS28, RT-PCR) PMID:27914912
- Zfp54 (zinc finger protein 54): (TS28, northern) PMID:10384051
- Emilin3 (elastin microfibril interfacer 3): (TS27, RT-PCR) PMID:22334695
- Ifnar2: (TS28, northern) PMID:11154225
- Klhdc7a: (TS28, knock-in reporter) PMID:24194600
- Pepd: (TS28, RT-PCR)
- Ahctf1 (AT hook containing transcription factor 1): (TS24, RT-PCR) PMID:11952839; (TS28, RT-PCR) PMID:11952839; 2 more
- Acvr1b: (TS28, northern) PMID:7577669
- Aff1: (TS28, northern) PMID:9365243; (TS28, northern) PMID:9880680; 2 more
- H4c6: (TS28, RT-PCR) PMID:21605641; (TS27, RT-PCR) PMID:21605641
- Def6: (TS28, northern) PMID:10460589
- Cfl1 (cofilin 1, non-muscle): (TS28, northern) PMID:11809832; (TS28, western) PMID:15649475; 1 more

Further genes annotated to more specific terms (24):
Adora3, Bst1, Clptm1, Dtx3l, Grm7, Madcam1, Mrc1, Myh11, Napsa, Parp1, Parp14, Parp9, Pde2a, Pld4, Plod3, Ptprb, Rnaseh2a, Rnaseh2b, Rnaseh2c, Rrp15, S100a9, Sparcl1, Tnfaip2, Zbtb7a
